Organism: Homo sapiens
Source: Human Phenotype Ontology gene annotations

Genes with this phenotype in their diseases (2):
- TBR1 (T-box brain transcription factor 1): Developmental delay-language impairment-dopa responsive dystonia-parkinsonism syndrome due to 2q24 microdeletion (ORPHA:1617, very frequent)
- NR4A2 (nuclear receptor subfamily 4 group A member 2): Developmental delay-language impairment-dopa responsive dystonia-parkinsonism syndrome due to 2q24 microdeletion (ORPHA:1617, very frequent)

Phenotype: Bullet-shaped distal phalanx of the hallux
An abnormal morphology of the distal phalanx of the big toe, with a short and wide phalanx that tapers distally. Bullet-shaped phalanges lack the normal diaphyseal constriction.
Identifier: HP:0010078
Synonyms: Bullet-shaped outermost bone of big toe
Parent terms: is a Abnormality of the distal phalanx of the hallux; is a Bullet-shaped hallux phalanx; is a Bullet-shaped distal toe phalanx
